Acute myeloblastic leukemia type 2
Homo sapiens, Enrichr library Rare Diseases AutoRIF ARCHS4 Predictions

Set type: genes associated with a disease
Resource: https://amp.pharm.mssm.edu/geneshot/

Genes (200):
EMILIN2, SIPA1, TRAPPC14, SLC15A3, CHST11, MYD88, ARHGEF2, WIPF1, WDR81, SUN2, IL6R, TNIP1, EFHD2, AOAH, IRF1, NCF2, CSF2RB, TBC1D2B, CYTH1, ADGRE5, TEP1, SHKBP1, IKZF1, MYO1F, GRAMD1A,
MAPKAPK2, LCP2, TRAPPC10, RASSF5, LAPTM5, LILRB3, ACTR2, CD53, AP5B1, PPP6R1, PARVG, PIK3CD, GNAI2, HLA-B, PLEKHO2, HLA-E, IL17RA, NCF4, PIM3, TNFRSF1B, TICAM1, ADAM8, TRAF1, LSP1, BCL3,
ADGRE2, TMEM127, STAT5B, DCAF15, NFKB1, NCF1, TGFB1, ZC3H12A, HELZ2, NOD2, TNFAIP2, GPSM3, RNF19B, CSK, FMNL1, ELL, SMAP2, CCR1, CRTC2, NFKB2, TAP1, LRCH4, RAB35, UNC93B1, TYMP,
KHNYN, PBX2, FERMT3, STX11, PTPN1, ARHGAP4, AKNA, SPI1, TCIRG1, THEMIS2, CTSS, HLA-A, TBXAS1, PTK2B, DNM2, ISY1-RAB43, IL4R, CMTR1, NRROS, OSCAR, STK40, ITGAX, CD4, ARRB2, TLN1,
IL10RA, ARHGAP45, LGALS9, MYO1G, IGF2R, ADCY7, ATP2A3, PLEK, FGR, SYK, ELF4, XPO6, CYBA, ANAPC2, UPF1, NCF1B, FBRS, PIK3AP1, LILRB2, KDM2A, WAS, SECTM1, NLRC5, MAN2B1, MCL1,
PTPN6, GBP2, STAT5A, GAK, KLF13, GRN, CORO1A, MSN, APOBR, ZNF710, LCP1, RELT, RAPGEF1, LITAF, EHD1, PILRA, DOCK2, NBEAL2, STXBP2, DHX58, HCK, RIN3, RPS6KA1, CTDSP1, GMIP,
UNC13D, PPM1M, NINJ1, RELB, NCKAP1L, DOK3, NADK, PLCB2, IRF5, PARP10, VASP, ARAP1, GRK6, DENND4B, EHBP1L1, TLR8, MPEG1, MAP3K3, RHOG, PRMT2IP, OGFR, ARHGEF1, TYK2, EML3, ADAR,
SH3BP1, ANXA11, SIGLEC9, VSIR, TRIM25, MYO9B, TNFRSF14, PRKCD, TLR2, PPP1R18, HCLS1, PIK3R5, ARHGAP30, MX2, TFEB, STAT6, DOCK8, APBB1IP, SBNO2, SEPTIN9, LYN, GRK2, CYTH4, ARHGAP27, MGAT1
